GO term: cohesin complex
Species: Candidozyma auris
Database: Gene Ontology annotations
Description: A protein complex that is required for sister chromatid cohesion in eukaryotes. The cohesin complex forms a molecular ring complex, and is composed of structural maintenance of chromosomes (SMC) and kleisin proteins. For example, in yeast, the complex is composed of the SMC proteins Smc1p and Smc3p, and the kleisin protein Scc1p. In vertebrates, the complex is composed of the SMC1 (SMC1A or SMC1B) and SMC3 heterodimer attached via their hinge domains to a kleisin (RAD21, REC8 or RAD21L) which links them, and one STAG protein (STAG1, STAG2 or STAG3).
Identifier: GO:0008278
Synonyms: SMC/kleisin ring complex
Parent terms: is a protein-containing complex; part of chromosome
Aspect: cellular component
Evidence codes: IEA electronic annotation

Genes annotated directly (3):
- B9J08_002460: part of, IEA
- B9J08_001248: part of, IEA
- B9J08_004853: part of, IEA
